canonical NF-kappaB signal transduction
Danio rerio, Gene Ontology annotations

An intracellular signaling cassette characterized by the I-kappaB-kinase (IKK)-dependent activation of NF-kappaB, also known as the canonical NF-kappaB signaling cascade. The cascade begins with activation of a trimeric IKK complex (consisting of catalytic kinase subunits IKKalpha and/or IKKbeta, and the regulatory scaffold protein NEMO) and ends with the regulation of transcription of target genes by NF-kappaB. In a resting state, NF-kappaB dimers are bound to I-kappaB proteins, sequestering NF-kappaB in the cytoplasm. Phosphorylation of I-kappaB targets I-kappaB for ubiquitination and proteasomal degradation, thus releasing the NF-kappaB dimers, which can translocate to the nucleus to bind DNA and regulate transcription. The canonical NF-kappaB pathway is mainly stimulated by proinflammatory cytokines such as IL-1beta, tumor necrosis factor (TNF)-alpha, antigen ligands, and toll-like receptors (TLRs).

Identifier: GO:0007249
Synonyms: canonical NF-kappaB signaling cascade; I-kappaB kinase/NF-kappaB cascade; I-kappaB kinase/NF-kappaB signal transduction; I-kappaB kinase/NF-kappaB signaling
Parent terms: is a intracellular signaling cassette
Child terms with annotated genes: I-kappaB phosphorylation (1)
Aspect: biological process
Evidence codes: IBA biological aspect of ancestor

Genes annotated directly (2):
- tlr8b (toll-like receptor 8b): involved in, IBA
- rela (RELA proto-oncogene, NF-kB subunit a): involved in, IBA

Further genes annotated to more specific terms (1):
- ikbkg (inhibitor of nuclear factor kappa B kinase regulatory subunit gamma)
